# inducibility

Organism: Homo sapiens
Source: Harmonizome dataset GeneRIF Biological Term Annotations
Set type: biological term
Association: gene-biological term associations from literature-supported statements describing functions of genes
Measurement: association by literature curation

Genes (38):
NHERF1 CD28 CLDN3 HIF1A HSP90AA1 TREM1 CHGA CYP26A1 AHRR CYP2E1 HSPA1A CASP10 TNF GCH1 NFE2L2 POU2F1 GAB2 DEFB103A LIF EGR1 STAT1 SAT1 IRF1 UGT1A1 MUC17
HMOX1 CLDN1 GADD45A SCD ETS1 CLDN5 AHR BST2 IFNG DUOX2 PDGFA JAK2 CYP1A2
